Kinome_511
Homo sapiens, DSigDB

Evidence: kinase inhibitor profiling, Roche panel

Targets (20):
- ABL1 (ABL proto-oncogene 1, non-receptor tyrosine kinase): Ki 3.98107 nM
- AURKA (aurora kinase A): Ki 3.98107 nM; Ki 6.30957 nM
- AXL (AXL receptor tyrosine kinase): Ki 1.25893 nM
- BLK (BLK proto-oncogene, Src family tyrosine kinase): Ki 6.30957 nM; Ki 12.5893 nM
- CSF1R (colony stimulating factor 1 receptor): Ki 3.98107 nM
- FER (FER tyrosine kinase): Ki 12.5893 nM
- FGFR1 (fibroblast growth factor receptor 1): Ki 7.94328 nM; Ki 6.30957 nM
- FLT1 (fms related receptor tyrosine kinase 1): Ki 1.25893 nM; Ki 0.398107 nM
- FLT3 (fms related receptor tyrosine kinase 3): Ki 12.5893 nM
- FRK (fyn related Src family tyrosine kinase): Ki 6.30957 nM; Ki 3.98107 nM
- ITK (IL2 inducible T cell kinase): Ki 3.98107 nM
- KDR (kinase insert domain receptor): Ki 7.94328 nM
- KIT (KIT proto-oncogene, receptor tyrosine kinase): Ki 12.5893 nM; Ki 10.0 nM
- LCK (LCK proto-oncogene, Src family tyrosine kinase): Ki 3.98107 nM
- LYN (LYN proto-oncogene, Src family tyrosine kinase): Ki 2.51189 nM; Ki 5.01187 nM
- MET (MET proto-oncogene, receptor tyrosine kinase): Ki 12.5893 nM
- NTRK3 (neurotrophic receptor tyrosine kinase 3): Ki 1.99526 nM; Ki 1.0 nM
- PDGFRA (platelet derived growth factor receptor alpha): Ki 3.16228 nM
- PDGFRB (platelet derived growth factor receptor beta): Ki 1.0 nM
- RET (ret proto-oncogene): Ki 1.58489 nM
